Disease: meconium aspiration syndrome
Species: Saccharomyces cerevisiae S288C
Database: Alliance of Genome Resources disease annotations
Description: A lung disease that is characterized by a newborn breathing in a mixture of meconium and amniotic fluid into the lungs around the time of delivery.
Identifier: DOID:11049
Synonyms: meconium aspiration; meconium inhalation; neonatal aspiration of meconium
Parent terms: is a syndrome; is a Lung Injury; is a Fetal Diseases; is a Infant, Newborn, Diseases; is a Respiration Disorders
Evidence codes: IEA electronic annotation

Associated genes (1):
- SKO1 (Sko1p): implicated via orthology, IEA based on Atf2 (Mmu)
